# translation factor activity, RNA binding

Organism: Sus scrofa
Source: Gene Ontology annotations
Aspect: molecular function
Evidence codes: IBA biological aspect of ancestor; IEA electronic annotation

Functions during translation by binding to RNA during polypeptide synthesis at the ribosome.

Genes annotated directly (6):
- CPEB2 (cytoplasmic polyadenylation element binding protein 2): enables, IBA
- CPEB3 (cytoplasmic polyadenylation element binding protein 3): enables, IBA; IEA
- CPEB4 (cytoplasmic polyadenylation element binding protein 4): enables, IBA
- EIF4G1 (eukaryotic translation initiation factor 4 gamma 1): enables, IEA
- EIF4G2 (eukaryotic translation initiation factor 4 gamma 2): enables, IEA
- MTIF3 (mitochondrial translational initiation factor 3): enables, IEA

Identifier: GO:0008135
Parent terms: is a translation factor activity
